# calcium oxalate nephrolithiasis

Organism: Xenopus tropicalis
Source: Alliance of Genome Resources disease annotations
Evidence codes: IEA electronic annotation

A nephrolithiasis that is characterized by characterized by stones composed of calcium oxalate and that has material basis in compound heterozygous mutation in the SLC26A1 gene on chromosome 4p16.

Associated genes (12):
- ambp (alpha-1-microglobulin/bikunin precursor): marker via orthology, IEA based on AMBP (Hsa), Ambp (Rno)
- bglap (bone gamma-carboxyglutamate protein): marker via orthology, IEA based on BGLAP (Hsa)
- ca2 (carbonic anhydrase 2): marker via orthology, IEA based on Ca2 (Rno)
- casr (calcium-sensing receptor): implicated via orthology, IEA based on CASR (Hsa)
- cd44 (CD44 molecule (IN blood group)): marker via orthology, IEA based on Cd44 (Rno)
- epx (eosinophil peroxidase): marker via orthology, IEA based on MPO (Hsa)
- f2 (coagulation factor II, thrombin): implicated via orthology, IEA based on F2 (Hsa) | marker via orthology, IEA based on F2 (Rno)
- fn1 (fibronectin 1): marker via orthology, IEA based on Fn1 (Rno) | implicated via orthology, IEA based on FN1 (Hsa)
- LOC116408818 (parathyroid hormone 4-like): marker via orthology, IEA based on PTH (Hsa)
- mgp (matrix Gla protein): implicated via orthology, IEA based on Mgp (Rno)
- mpo (myeloperoxidase): marker via orthology, IEA based on MPO (Hsa)
- slc26a1 (solute carrier family 26 (anion exchanger), member 1): implicated via orthology, IEA based on SLC26A1 (Hsa)

Further genes annotated to more specific terms (5):
- nherf1 (NHERF family PDZ scaffold protein 1)
- pdzk1 (PDZ domain containing 1)
- nherf2 (NHERF family PDZ scaffold protein 2)
- nherf4 (NHERF family PDZ scaffold protein 4)
- clcn5 (chloride channel, voltage-sensitive 5)

Identifier: DOID:0080652
Synonyms: calcium oxalate urolithiasis; CAON
Parent terms: is a nephrolithiasis
Child terms with annotated genes: hypophosphatemic nephrolithiasis/osteoporosis (4); X-linked nephrolithiasis type I (1)
